Organism: Saccharomyces cerevisiae S288C
Source: Saccharomyces Genome Database phenotype annotations

Genes whose perturbation gives this phenotype (2):
- RRP43 (exosome non-catalytic core subunit RRP43): repressible, classical genetics PMID:18940861
- MTR4 (ATP-dependent RNA helicase MTR4): repressible, classical genetics PMID:18940861

Phenotype: RNA accumulation: increased (doxycycline)
Parent terms: is a RNA accumulation: increased
